Organism: Homo sapiens
Source: Human Phenotype Ontology gene annotations

Genes with this phenotype in their diseases (13):
- AMH (anti-Mullerian hormone): persistent Mullerian duct syndrome (OMIM:261550, 2/2)
- AMHR2 (anti-Mullerian hormone receptor type 2): persistent Mullerian duct syndrome (OMIM:261550, 2/2)
- C14orf39 (chromosome 14 open reading frame 39): premature ovarian failure 18 (OMIM:619203, 1/1)
- DHX37 (DEAH-box helicase 37): 46,XY sex reversal 11 (OMIM:273250)
- ESR2 (estrogen receptor 2): ovarian dysgenesis 8 (OMIM:618187, 1/1)
- FANCM (FA complementation group M): primary ovarian insufficiency 15 (OMIM:618096, 2/2)
- HROB (homologous recombination factor with OB-fold): Ovarian Dysgenesis 11 (OMIM:620897, 2/2)
- KASH5 (KASH domain containing 5): Primary Ovarian Insufficiency 22 (OMIM:620548, 2/2)
- MEIOB (meiosis specific with OB-fold): premature ovarian failure 23 (OMIM:620686, 4/4)
- SPATA22 (spermatogenesis associated 22): Primary Ovarian Insufficiency 25 (OMIM:621002, 2/2)
- SPIDR (scaffold protein involved in DNA repair): ovarian dysgenesis 9 (OMIM:619665, 3/3)
- SYCP2L (synaptonemal complex protein 2 like): premature ovarian failure 24 (OMIM:620840, 2/2)
- XRCC2 (X-ray repair cross complementing 2): premature ovarian failure 17 (OMIM:619146, 1/1)

Phenotype: Decreased circulating antimullerian hormone circulation
A reduction below the normal range of the antimullerian hormone in the circulation.
Identifier: HP:0031103
Synonyms: Anti-Mullerian hormone low; Decreased antimullerian hormone level; Decreased plasma AMH
Parent terms: is a Abnormal circulating antimullerian hormone concentration
